GO term: biotin biosynthetic process
Species: Candida albicans SC5314
Database: Gene Ontology annotations
Description: The chemical reactions and pathways resulting in the formation of biotin, cis-tetrahydro-2-oxothieno(3,4-d)imidazoline-4-valeric acid.
Identifier: GO:0009102
Synonyms: biotin anabolism; biotin biosynthesis; biotin formation; biotin synthesis; vitamin B7 biosynthesis; vitamin B7 biosynthetic process
Parent terms: is a biotin metabolic process; is a water-soluble vitamin biosynthetic process; is a sulfur compound biosynthetic process; is a monocarboxylic acid biosynthetic process
Aspect: biological process
Evidence codes: IBA biological aspect of ancestor

Genes annotated directly (3):
- BIO2 (biotin synthase): involved in, IBA
- BIO3: involved in, IBA
- BIO4: involved in, IBA
